Disease: diazoxide-resistant focal hyperinsulinism due to SUR1 deficiency
Species: Homo sapiens
Database: GenCC gene-disease validity submissions
Identifier: MONDO:0017187

Genes (1):
- ABCC8 (ATP binding cassette subfamily C member 8): supportive (autosomal dominant, Orphanet) PMID:21967988
